AP3M1
Homo sapiens, Enrichr library BioPlex 2017

Set type: proteins that physically interact with the named protein or belong to its complex
Resource: http://bioplex.hms.harvard.edu/

Genes (23):
- DTNBP1 (dystrobrevin binding protein 1)
- TMEM63A (transmembrane protein 63A)
- CAMKV (CaM kinase like vesicle associated)
- AP3S2 (adaptor related protein complex 3 subunit sigma 2)
- HLA-DMB (major histocompatibility complex, class II, DM beta)
- EDA (ectodysplasin A)
- AP3M2 (adaptor related protein complex 3 subunit mu 2)
- AP3B1 (adaptor related protein complex 3 subunit beta 1)
- IDS (iduronate 2-sulfatase)
- AP3D1 (adaptor related protein complex 3 subunit delta 1)
- CD79B (CD79b molecule)
- AP3B2 (adaptor related protein complex 3 subunit beta 2)
- PIP4K2A (phosphatidylinositol-5-phosphate 4-kinase type 2 alpha)
- VTI1B (vesicle transport through interaction with t-SNAREs 1B)
- RABL6 (RAB, member RAS oncogene family like 6)
- AGO3 (argonaute RISC catalytic component 3)
- AP3S1 (adaptor related protein complex 3 subunit sigma 1)
- EPHA1 (EPH receptor A1)
- FERMT2 (FERM domain containing kindlin 2)
- PALM2AKAP2 (PALM2 and AKAP2 fusion)
- VASN (vasorin)
- RNF19B (ring finger protein 19B)
- RSPH14 (radial spoke head 14 homolog)
